Organism: Homo sapiens
Source: Enrichr library Rummagene signatures
Set type: gene sets mined from supplementary tables of open-access papers
Resource: https://rummagene.com/

Labelled up (961):
A4GALT, AAAS, ABCB6, ABCB7, ABCC4, ABLIM1, ABTB2, ACAP1, ACD, ACOT9, ACP1, ACP6, ACSF2, ACTR5, ACY1, ADAM23, ADAMTS3, ADAP1, ADCY3, ADGRA3, ADGRB1, ADK, AEN, AGPAT2, AHCY,
AHSA1, AHSP, AIFM1, AKAP8L, AKR1C1, AKR1C2, AKR1C3, AKR1C4, ALAS2, ALDH18A1, ALDH5A1, ALDH7A1, ALDOA, ALDOB, ALG9, ALK, ALPK1, AMH, AMN, AMPH, ANAPC1, ANG, ANGPTL4, AOC3, AOX1,
AP3B1, APEX1, APOA1, APRT, AQP6, ARAP1, ARC, ARHGAP32, ARHGAP4, ARHGEF1, ARHGEF10, ARMC6, ARMC9, ASB13, ASCC1, ASCL1, ASIC4, ASPH, ASS1, ATF5, ATG4B, ATP13A1, ATP1B3, ATP5F1C, ATP5MC1,
ATP5MC2, ATXN3, AURKA, AURKB, B4GALT3, B4GALT4, B4GALT7, B9D1, BACE2, BAMBI, BARD1, BCHE, BCKDK, BEGAIN, BEST1, BLM, BLOC1S1, BMP7, BOP1, BORCS6, BRD9, BRPF1, BRWD1, BSG, BTG3,
BYSL, C2CD2, C2CD2L, CABP1, CACTIN, CACYBP, CAD, CADM4, CAMKK2, CAMKV, CBR1, CBS, CCDC106, CCDC22, CCDC51, CCDC85B, CCDC9, CCNB1, CCNB1IP1, CCNB2, CCNF, CCT4, CCT5, CCT7, CD14,
CD248, CD70, CDC25A, CDC37, CDC42EP3, CDC45, CDCA4, CDK10, CDK2AP2, CDKN3, CDT1, CEBPE, CEND1, CENPA, CENPF, CENPM, CENPN, CENPO, CENPU, CGB1, CGB2, CGB3, CGB5, CGB7, CGB8,
CGGBP1, CHAF1A, CHEK1, CHL1, CHPF, CHRNB2, CHST8, CHTOP, CKAP4, CKB, CKMT2, CLCN7, CLK2, CLN3, CLNS1A, CLPB, CLPTM1, CNIH4, CNPY4, COCH, COL9A3, COX15, COX7C, COX8A, CPA1,
CPNE7, CRABP2, CRLF1, CRTC1, CS, CSF3, CSK, CSNK2A1, CSNK2A3, CSRP2, CTAGE1, CTAGE15, CTAGE4, CTAGE6, CTAGE8, CTAGE9, CTH, CTSD, CUX2, CXCR4, CYFIP1, CYP2E1, CYP3A43, CYP3A5, DAPK3,
DAXX, DCAF8, DCPS, DCTD, DCTPP1, DCXR, DDX1, DDX10, DDX11, DDX11L8, DDX12P, DDX23, DDX27, DDX39A, DDX3Y, DDX54, DGLUCY, DHCR7, DHFR, DHFR2, DHX32, DHX34, DIAPH1, DIMT1, DKC1,
DKKL1, DLGAP4, DMAC2L, DNAJB1, DNAJC4, DNPH1, DOHH, DOK1, DOK2, DPAGT1, DSCC1, DUSP2, DUSP4, DYRK1B, E2F1, E2F3, E4F1, EBP, ECD, EHD1, EHMT2, EIF1AX, EIF1AY, EIF2B2, EIF2S1,
EIF2S2, EIF3B, EIF3E, EIF3F, EIF3H, EIF4A1, EIF4G1, EIF5A, EIF5AL1, ELAVL3, ELK1, EMD, EMILIN1, EML3, EMP3, ENO3, ENTR1, ENY2, EPHB4, EPS8L1, ERLIN1, ERN2, ESPL1, ETV1, ETV4,
EXO1, EXOSC5, F12, F8, FABP1, FABP6, FAH, FAHD2A, FAHD2B, FAM13A, FAM162A, FAM174C, FAM3A, FARP1, FBL, FBP1, FBXO17, FDX1, FERMT2, FEV, FEZ1, FGA, FGG, FIP1L1, FJX1,
FKBP11, FKBP4, FLNA, FLNB, FOSL2, FOXC1, FOXJ1, FOXM1, FPGS, FSTL3, FURIN, FUS, FUT9, FUZ, FZD2, FZD7, GAK, GAL, GANAB, GAPDH, GART, GCAT, GCHFR, GDAP1L1, GEMIN4,
GFOD1, GFRA2, GFUS, GINS1, GINS2, GIPC1, GJD2, GLA, GMDS, GMPPA, GMPS, GNG4, GNL1, GON4L, GP1BB, GPAA1, GPM6B, GPR19, GPR27, GRIN1, GRIP2, GRPEL1, GRWD1, GSPT1, GSS,
GSTA1, GSTA2, GSTA3, GSTA5, GSTO1, GTF2E2, GTPBP1, GTPBP6, GTSE1, H1-0, H1-10, H1-3, H2AX, HAUS3, HAX1, HBB, HBD, HCCS, HCFC1, HDAC7, HDGF, HDLBP, HEMK1, HGH1, HHAT,
HIP1R, HIRIP3, HK2, HMBS, HMGA1, HMGB3, HMGCS2, HMGN1, HNRNPA0, HNRNPH3, HNRNPU, HNRNPUL2, HOXB3, HOXD11, HOXD3, HOXD4, HOXD9, HPGD, HR, HRH3, HSD17B7, HSP90B1, HSP90B2P, HSPA14, HSPA4,
HSPB2, HSPBP1, HSPD1, HSPE1, HTT, HYAL2, IBSP, ICOSLG, IDH2, IFRD2, IGFBP2, IGSF9B, IL1RN, IMPA2, IMPDH2, INF2, INPP5E, ISOC2, ITGA2B, ITGA6, ITIH5, ITSN1, JPT1, KANK3, KATNB1,
KCNF1, KCNK1, KDM5D, KIF14, KIF15, KIF18B, KIFC1, KIFC3, KLHDC4, KNOP1, KRI1, KRT8, KXD1, KYNU, LAPTM4B, LAS1L, LDHA, LDHB, LHB, LILRA1, LILRA2, LILRA3, LILRA4, LILRA6, LILRB1,
LILRB2, LILRB5, LIMCH1, LIME1, LMO3, LPIN2, LRFN4, LRP3, LSM3, LTA, LTA4H, LTB4R, LTB4R2, LTBP3, LTBP4, LUC7L, LY6H, LYRM4, LYVE1, MACROD1, MAEA, MANF, MAOB, MAP1S, MAP2,
MAP6D1, MAPK12, MAPKAPK2, MARK1, MAZ, MCCC2, MCF2, MCM2, MCM4, MCM5, MCM6, MCTS1, MDFI, MDK, MED12, MED25, METTL1, METTL18, MGMT, MGST3, MIA2, MINK1, MIS18A, MKI67, MLST8,
MPG, MPHOSPH6, MPPE1, MPST, MRC2, MRPL12, MRPL16, MRPL18, MRPL23, MRPL28, MRPL39, MRPL4, MRPL57, MRPS16, MRPS18A, MRPS2, MRPS30, MRPS34, MRPS35, MSI1, MT1X, MT2A, MTARC1, MTCH2, MTERF1,
MTHFD1, MTHFD2, MTHFS, MTX1, MVD, MVK, MYBL2, MYCN, MYDGF, MYL10, MYRF, NAB2, NADSYN1, NAP1L2, NAP1L4, NAT10, NAT9, NCAN, NCAPD3, NCAPG, NCAPH2, NCOR2, NDUFA9, NDUFAF3, NDUFS2,
NDUFS6, NECTIN2, NEIL1, NELFA, NETO2, NFATC3, NFATC4, NFIB, NFKBIB, NHLH2, NHP2, NINJ1, NIT2, NME4, NMU, NOL6, NOP14, NOP53, NOTCH1, NPFFR1, NPM1, NPR3, NPTX1, NR0B1, NRIP1,
NRIP2, NSD2, NSDHL, NSMAF, NTAQ1, NTHL1, NUBP2, NUDT21, NUDT3, NUP210, NUP37, NUP62, NUP93, NUSAP1, NXN, NXT1, ODC1, OGDHL, OGFOD2, OGFR, ONECUT2, OTUB1, P2RX5, P3H4, PA2G4,
PABPC1, PABPC3, PAF1, PAFAH1B3, PAICS, PAK4, PARD6A, PARP16, PCBP2, PCCB, PCOLCE, PCYT1B, PDAP1, PDCD1, PDGFB, PDGFRA, PDHA1, PDIA5, PDLIM4, PDXK, PELP1, PES1, PFAS, PFDN1, PFKL,
PFKP, PGK1, PHACTR2, PHGDH, PIDD1, PIEZO1, PIMREG, PITPNC1, PKMYT1, PLCD1, PLCE1, PLCXD1, PLIN3, PMAIP1, PNKP, PNMA3, POFUT2, POLA2, POLD1, POLR2H, POLR3D, POLR3K, POMT2, POPDC3, POU2F2,
POU3F2, PPA1, PPA2, PPAN, PPAN-P2RY11, PPEF1, PPFIBP1, PPIL2, PPP1R14B, PPP2R1B, PPRC1, PQBP1, PRB1, PRB2, PRB3, PRB4, PRDX4, PRDX6, PRH1, PRH2, PRIM1, PRKCSH, PRMT1, PRMT5, PRPF3,
PRRC1, PRRC2A, PRSS12, PSMD8, PSMG1, PSRC1, PTCD3, PTGES2, PTMS, PTPA, PTTG1, PTTG2, PTTG3P, PTX3, PUM3, PVR, PWP1, PWP2, PYCR1, QPRT, QSOX1, QTRT1, RAB3IL1, RAB5C, RABEPK,
RAI14, RANBP1, RANBP3, RBM4, RBM41, RBMS3, RBMX, RCN1, RECQL4, REST, RET, REXO2, RFC3, RFC4, RGS12, RHOT2, RIN1, RNASET2, RNF113A, RNF121, RNF126, RNF19A, RNF24, RNPEPL1, RPL13,
RPL13A, RPL14, RPL18, RPL36A, RPL9, RPLP0, RPLP0P6, RPP30, RPP40, RPS11, RPS2, RPS21, RPS3, RRBP1, RRM1, RRP1, RRP9, RTEL1, RTRAF, S100A8, SCAP, SCARB1, SCD, SCN5A, SDC4,
SDHA, SDR39U1, SEC13, SELE, SEMA6C, SERPING1, SFTPC, SGF29, SGSM3, SH3GL3, SH3PXD2A, SHMT2, SHPK, SIGMAR1, SINHCAF, SIRT5, SIVA1, SIX3, SIX5, SKIC2, SKP2, SLC10A3, SLC19A1, SLC1A2, SLC1A5,
SLC25A10, SLC25A15, SLC25A22, SLC25A3, SLC25A38, SLC25A5, SLC27A2, SLC2A8, SLC35C1, SLC37A4, SLC39A1, SLC39A4, SLC4A7, SLC50A1, SLC6A8, SLC75A1, SLC7A1, SLC7A5, SLIT1, SLIT3, SMAD3, SMARCB1, SMARCD2, SMOX, SNAPC2,
SNRNP70, SNRPE, SNRPF, SNU13, SNUPN, SOCS3, SOD3, SOWAHC, SOX11, SP140, SP140L, SPACDR, SPDEF, SQLE, SRC, SRCAP, SRF, SRPRA, SRPRB, SSNA1, SSR2, SSR4, ST6GAL1, STAR, STARD3,
STARD7, STC1, STC2, STIP1, STK11, SYNCRIP, TAC1, TACC3, TAF13, TAF1D, TARS2, TBC1D1, TBCD, TBCE, TBL1X, TBL1Y, TBL3, TBX2, TCF15, TCF25, TCF3, TDP1, TELO2, TENM4, TENT4A,
TENT5A, TERT, TFDP2, TGFBI, TGIF2, THAP3, THBS1, THBS4, THG1L, TIMM10, TIMM17B, TIMM44, TIMM8B, TK1, TKT, TLX2, TM7SF2, TMED9, TMEM100, TMEM132A, TMEM135, TMEM161A, TMEM214, TMEM59L, TMEM92,
TMEM97, TNFRSF10A, TNFRSF10B, TNFRSF10C, TNFRSF10D, TNFRSF14, TNFRSF21, TNS4, TOMM40, TP53I11, TPBG, TPCN1, TPD52L1, TPM4, TPRA1, TRADD, TRAF2, TRAF4, TRAFD1, TRAP1, TRH, TRIAP1, TRIM28, TRIP13, TRMT2A,
TRMT61A, TRMU, TROAP, TRPC4AP, TSPAN5, TSPAN8, TST, TTLL12, TUBB6, TUFM, TUT1, TWF2, TWIST1, U2AF1, UBE2I, UBE2K, UCK2, UCKL1, UGT2B10, UGT2B11, UGT2B15, UGT2B17, UGT2B28, UGT2B4, UGT2B7,
UNG, USP7, UTP14A, UTP14C, UTP25, VARS1, VDAC2, VGF, VGLL4, VIP, VPS37B, VSIG4, WASF3, WDR12, WDR62, WDR74, WDR77, WIZ, WLS, XRCC1, YARS2, YBX3, YIF1A, YJU2, YY1AP1,
ZBED5, ZC4H2, ZMAT4, ZNF219, ZNF358, ZNF536, ZNF574, ZNF692, ZNF76, ZNF771, ZPR1

Gene set: PMC3766266-1476-4598-12-70-S2.xlsx-DePreter 23 Up-Gene ID
Study: PMC3766266
